# Glycogen

Organism: Homo sapiens
Source: Harmonizome dataset CTD Gene-Chemical Interactions
Set type: chemical
Association: gene-chemical associations by manual literature curation
Measurement: association by literature curation

A polydisperse, highly branched glucan composed of chains of D-glucopyranose residues in alpha(1->4) glycosidic linkage, joined together by alpha(1->6) glycosidic linkages. A small number of alpha(1->3) glycosidic linkages and some cumulative alpha(1->6) links also may occur. The branches in glycogen typically contain 8 to 12 glucose residues. (Chemical Entities of Biological Interest Ontology, CHEBI_28087)

Genes (4):
- NFE2L2 (NFE2 like bZIP transcription factor 2)
- HTR2B (5-hydroxytryptamine receptor 2B)
- INS (insulin)
- SRC (SRC proto-oncogene, non-receptor tyrosine kinase)

Link: http://ctdbase.org/detail.go?type=chem&acc=D006003
